# uniplex complex

Organism: Homo sapiens
Source: Gene Ontology annotations
Aspect: cellular component
Evidence codes: IBA biological aspect of ancestor; IDA direct assay; IEA electronic annotation; IPI physical interaction; NAS non-traceable author statement

A calcium channel complex in the mitochondrial inner membrane capable of highly-selective calcium channel activity. Its components include the EF-hand-containing proteins mitochondrial calcium uptake 1 (MICU1) and MICU2, the pore-forming subunit mitochondrial calcium uniporter (MCU) and its paralog MCUb, and the MCU regulator EMRE.

Genes annotated directly (6):
- MCU (mitochondrial calcium uniporter): part of, IDA PMID:24231807; IDA PMID:24560927; IDA PMID:31080062; NAS PMID:31533452; 5 more
- MCUB (mitochondrial calcium uniporter dominant negative subunit beta): part of, IDA PMID:24231807; NAS PMID:31533452; IBA
- MICU1 (mitochondrial calcium uptake 1): part of, IDA PMID:24231807; IDA PMID:24560927; NAS PMID:31533452; IPI PMID:32494073; 4 more
- MICU2 (mitochondrial calcium uptake 2): part of, IDA PMID:24231807; IDA PMID:24560927; NAS PMID:31533452; IPI PMID:32494073; 4 more
- MICU3 (mitochondrial calcium uptake 3): part of, IBA
- SMDT1 (single-pass membrane protein with aspartate rich tail 1): part of, IDA PMID:24231807; IDA PMID:27642048; IDA PMID:31080062; NAS PMID:31533452; 6 more

Identifier: GO:1990246
Synonyms: mitochondrial uniporter complex; mitochondrial uniporter holocomplex
Parent terms: is a calcium channel complex; is a inner mitochondrial membrane protein complex
